small nasal bridge
Mus musculus, Mouse Genome Informatics, Mammalian Phenotype annotations of single-gene genotypes

reduced size of the saddle-shaped area that includes the nasal root and the lateral aspects of the nose; it lies between the glabella and the inferior boundary of the nasal bone, and extends laterally to the inner canthi

Identifier: MP:0030035
Synonyms: decreased nasal bridge size; reduced nasal bridge size
Parent terms: is a abnormal nasal bridge morphology
Child terms with annotated genes: short nasal bridge (1)

Genes whose perturbation gives this phenotype (1):
- Gnptab (N-acetylglucosamine-1-phosphate transferase, alpha and beta subunits): Gnptab<nym>/Gnptab<nym> PMID:25107912

Further genes annotated to more specific terms (1):
- Hras (Hras proto-oncogene, GTPase)
